Organism: Mus musculus
Source: Alliance of Genome Resources disease annotations
Evidence codes: IEA electronic annotation; TAS traceable author statement

Associated genes (1):
- Itga7 (integrin alpha 7): implicated, TAS (Itga7<tm1Umr>) PMID:12588796 | implicated via orthology, IEA based on ITGA7 (Hsa)

Disease: congenital muscular dystrophy due to integrin alpha-7 deficiency
A congenital muscular dystrophy characterized by autosomal recessive inheritance that has material basis in compound heterozygous mutation in the ITGA7 gene on chromosome 12q13.
Identifier: DOID:0110639
Synonyms: congenital muscular dystrophy due to ITGA7 deficiency; congenital muscular dystrophy, ITGA7-related; congenital muscular dystrophy with integrin alpha-7 deficiency; congenital muscular dystrophy with ITGA7 deficiency; congenital myopathy due to Integrin Alpha-7 deficiency
Parent terms: is a congenital muscular dystrophy; is a autosomal recessive disease
